Progressive distal muscle weakness
Homo sapiens, Human Phenotype Ontology gene annotations

Progressively reduced strength of the distal musculature.

Identifier: HP:0009063
Synonyms: Muscle weakness, distal, progressive; Muscle weakness, progressive, distal
Parent terms: is a Distal muscle weakness

Genes with this phenotype in their diseases (19):
- ABCD3 (ATP binding cassette subfamily D member 3): Oculopharyngodistal myopathy (ORPHA:98897, frequent)
- PNPLA2 (patatin like domain 2, triacylglycerol lipase): Neutral lipid storage disease with myopathy (ORPHA:98908, occasional)
- NEB (nebulin): Autosomal recessive distal nebulin myopathy (ORPHA:399103, frequent)
- KLHL9 (kelch like family member 9): KLHL9-related early-onset distal myopathy (ORPHA:399081, very frequent)
- CRYAB (crystallin alpha B): Alpha-B crystallin-related late-onset myopathy (ORPHA:399058, very frequent)
- HNRNPA1 (heterogeneous nuclear ribonucleoprotein A1): HNRNPA1-related adult-onset distal myopathy (ORPHA:399086, frequent)
- CLCN1 (chloride voltage-gated channel 1): Thomsen and Becker disease (ORPHA:614, occasional)
- CAV3 (caveolin 3): Distal myopathy, Tateyama type (ORPHA:488650, frequent)
- RILPL1 (Rab interacting lysosomal protein like 1): Oculopharyngodistal myopathy (ORPHA:98897, frequent)
- HADHA (hydroxyacyl-CoA dehydrogenase trifunctional multienzyme complex subunit alpha): Mitochondrial trifunctional protein deficiency (ORPHA:746, frequent)
- NOTCH2NLC (notch 2 N-terminal like C): Oculopharyngodistal myopathy (ORPHA:98897, frequent)
- LDB3 (LIM domain binding 3): myofibrillar myopathy 4 (OMIM:609452)
- HADHB (hydroxyacyl-CoA dehydrogenase trifunctional multienzyme complex subunit beta): Mitochondrial trifunctional protein deficiency (ORPHA:746, frequent)
- TRPV4 (transient receptor potential cation channel subfamily V member 4): scapuloperoneal spinal muscular atrophy, autosomal dominant (OMIM:181405)
- LRP12 (LDL receptor related protein 12): Oculopharyngodistal myopathy (ORPHA:98897, frequent)
- MYOT (myotilin): Distal myotilinopathy (ORPHA:98911, very frequent); myofibrillar myopathy 3 (OMIM:609200)
- MYH14 (myosin heavy chain 14): MYH14-related peripheral neuropathy-myopathy-hoarseness-hearing loss syndrome (ORPHA:397744, frequent)
- GIPC1 (GIPC PDZ domain containing family member 1): Oculopharyngodistal myopathy (ORPHA:98897, frequent)
- NUTM2B-AS1 (NUTM2B antisense RNA 1): Oculopharyngodistal myopathy (ORPHA:98897, frequent)
